Gene set: affords
Species: Homo sapiens
Database: Harmonizome dataset GeneRIF Biological Term Annotations
Set type: biological term
Association: gene-biological term associations from literature-supported statements describing functions of genes
Measurement: association by literature curation

Genes (14):
APOB, BLVRA, CD46, CYP2B6, DEFA6, DRD4, GCLC, GRIK4, HMOX1, JUN, MPO, NFE2L2, PPARG, SLC19A1
